Disease: spermatogenic failure 41
Species: Mus musculus
Database: Alliance of Genome Resources disease annotations
Description: A spermatogenic failure characterized by oligozoospermia and multiple morphologic abnormalities of the flagella that has material basis in homozygous or compound heterozygous mutation in the CFAP70 gene on chromosome 10q22.2.
Identifier: DOID:0111912
Synonyms: SPGF41
Parent terms: is a autosomal recessive disease; is a spermatogenic failure
Evidence codes: IEA electronic annotation

Associated genes (1):
- Cfap70 (cilia and flagella associated protein 70): implicated via orthology, IEA based on CFAP70 (Hsa)
